mature natural killer cell chemotaxis
Rattus norvegicus, Gene Ontology annotations

The directed movement of a mature natural killer cell guided by a specific chemical concentration gradient. Movement may be towards a higher concentration (positive chemotaxis) or towards a lower concentration (negative chemotaxis). A mature natural killer cell is a natural killer cell that is developmentally mature and expresses a variety of inhibitory and activating receptors that recognize MHC class and other stress related molecules.

Identifier: GO:0035782
Synonyms: activated natural killer cell chemotaxis
Parent terms: is a natural killer cell chemotaxis
Aspect: biological process
Evidence codes: ISO sequence orthology

Genes annotated directly (1):
- Xcl1 (X-C motif chemokine ligand 1): involved in, ISO
